Doyne honeycomb retinal dystrophy
Xenopus laevis, Alliance of Genome Resources disease annotations

A retinal drusen characterized by yellow-white deposits (drusen) that accumulate beneath the retinal pigment epithelium in the posterior pole of the eye in a honeycomb pattern and that has material basis in mutations in the EFEMP1 gene on chromosome 2p16.

Identifier: DOID:0060745
Synonyms: DHRD; Malattia Leventinese
Parent terms: is a autosomal dominant disease; is a optic disk drusen; is a retinal drusen
Evidence codes: IEA electronic annotation

Associated genes (2):
- efemp1.L (EGF containing fibulin extracellular matrix protein 1 L homeolog): implicated via orthology, IEA based on EFEMP1 (Hsa)
- efemp1.S (EGF containing fibulin extracellular matrix protein 1 S homeolog): implicated via orthology, IEA based on EFEMP1 (Hsa)
